Organism: Macaca mulatta
Source: Gene Ontology annotations
Aspect: biological process
Evidence codes: IBA biological aspect of ancestor; IEA electronic annotation; ISS sequence or structural similarity

Genes annotated directly (4):
- TGFB2 (transforming growth factor beta 2): involved in, IEA; ISS
- TGFB3 (transforming growth factor beta 3): involved in, IEA; ISS
- TGFB1 (transforming growth factor beta 1): involved in, IEA; ISS
- A0A1D5RF97: involved in, IBA

Genes annotated directly: involved in, IEA (5):
- ABHD2 (abhydrolase domain containing 2, acylglycerol lipase)
- NR1H3 (nuclear receptor subfamily 1 group H member 3)
- UBE3A (ubiquitin protein ligase E3A)
- WBP2 (WW domain binding protein 2)
- YAP1 (Yes1 associated transcriptional regulator)

Further genes annotated to more specific terms (1):
- VPS54 (VPS54 subunit of GARP complex)

GO term: response to progesterone
Any process that results in a change in state or activity of a cell or an organism (in terms of movement, secretion, enzyme production, gene expression, etc.) as a result of a progesterone stimulus.
Identifier: GO:0032570
Synonyms: response to progesterone stimulus
Parent terms: is a response to steroid hormone; is a response to ketone
Child terms with annotated genes: cellular response to progesterone stimulus (1)
